Organism: Homo sapiens
Source: Enrichr library GeneSigDB
Set type: gene signatures transcribed from tables of published papers
Resource: https://pubmed.ncbi.nlm.nih.gov/22110038/

Genes (33):
A2M, AC004086.1, AL132716.2, ARHGEF16, ATXN2L, BPGM, CSNK1G2, ENTPD1, GNAI1, H3-3A, IDS, IFNGR2, INPP5J, PITPNA, RACK1, RGPD6, RORA, RPL11, RPL12, RPL18, RPL21, RPL27, RPL28, RPL9, RPS15A,
RPS18, RPS27A, RPS3A, RPS8, RYK, TFAP2C, TPR, VAV1

Gene set: 11282888-SuppTable2
Study: PMID:11282888
